Kinase: MAP2K2 (mitogen-activated protein kinase kinase 2)
Species: Homo sapiens
Database: KEA3, Cheng.PPI library
Content: binding partners compiled by Cheng and colleagues

Interacting proteins (20):
KSR1 DUSP3 MAPK1 MAP2K1 CNKSR1 MEPCE GRIN1 LAMTOR3 MCC GRIN2D ZNF207 RIPOR2 ARAF CASP9 MAPK3 RAF1 RGS12 YWHAB BRAF COPS5
